Variola virus hypothetical protein (gene: C1L)
Homo sapiens, Enrichr library Virus-Host PPI P-HIPSTer 2020

Set type: human proteins that interact, or are predicted to interact, with a virus or viral protein
Resource: http://phipster.org/

Genes (21):
- YWHAH (tyrosine 3-monooxygenase/tryptophan 5-monooxygenase activation protein eta)
- YWHAZ (tyrosine 3-monooxygenase/tryptophan 5-monooxygenase activation protein zeta)
- CDK2 (cyclin dependent kinase 2)
- CSNK2A1 (casein kinase 2 alpha 1)
- ILK (integrin linked kinase)
- TUBB2A (tubulin beta 2A class IIa)
- YWHAE (tyrosine 3-monooxygenase/tryptophan 5-monooxygenase activation protein epsilon)
- CTNNB1 (catenin beta 1)
- SRC (SRC proto-oncogene, non-receptor tyrosine kinase)
- GSK3B (glycogen synthase kinase 3 beta)
- YWHAQ (tyrosine 3-monooxygenase/tryptophan 5-monooxygenase activation protein theta)
- TUBB4B (tubulin beta 4B class IVb)
- YWHAG (tyrosine 3-monooxygenase/tryptophan 5-monooxygenase activation protein gamma)
- GRB2 (growth factor receptor bound protein 2)
- TUBB (tubulin beta class I)
- YWHAB (tyrosine 3-monooxygenase/tryptophan 5-monooxygenase activation protein beta)
- STAT1 (signal transducer and activator of transcription 1)
- ESR1 (estrogen receptor 1)
- STAT3 (signal transducer and activator of transcription 3)
- NOTCH1 (notch receptor 1)
- SFN (stratifin)
